Organism: Homo sapiens
Source: miEAA, NPInter mature

microRNAs (3):
- hsa-miR-125b-5p
- hsa-miR-30e-3p
- hsa-miR-615-3p

microRNA set: EHMT1
